GO term: cortical actin cytoskeleton organization
Species: Xenopus tropicalis
Database: Gene Ontology annotations
Description: A process that is carried out at the cellular level which results in the assembly, arrangement of constituent parts, or disassembly of actin-based cytoskeletal structures in the cell cortex, i.e. just beneath the plasma membrane.
Identifier: GO:0030866
Synonyms: actin cortex stabilization; cortical actin cytoskeleton organisation; cortical actin cytoskeleton stabilization
Parent terms: is a actin cytoskeleton organization; is a cortical cytoskeleton organization
Child terms with annotated genes: actin cortical patch organization (1); actomyosin contractile ring organization (5)
Aspect: biological process
Evidence codes: IBA biological aspect of ancestor; IEA electronic annotation

Genes annotated directly: acts upstream of or within, IEA (4):
epb41l1, epb41l2, epb41l3, epb41

Genes annotated directly: involved in, IBA (11):
- nckap1l (NCK-associated protein 1-like)
- rhoq (ras homolog family member Q)
- nckap1 (NCK-associated protein 1)
- llgl2 (LLGL2, scribble cell polarity complex component)
- arpc1a (actin related protein 2/3 complex subunit 1A)
- fmnl3 (formin like 3)
- rock1 (Rho-associated, coiled-coil containing protein kinase 1)
- rock2 (Rho-associated, coiled-coil containing protein kinase 2)
- arpc1b (actin related protein 2/3 complex subunit 1B)
- llgl1 (LLGL1, scribble cell polarity complex component)
- fmnl1 (formin like 1)

Further genes annotated to more specific terms (6):
- anln (anillin, actin binding protein)
- arpc2 (actin related protein 2/3 complex subunit 2)
- iqgap1 (IQ motif containing GTPase activating protein 1)
- iqgap2 (IQ motif containing GTPase activating protein 2)
- iqgap3 (IQ motif containing GTPase activating protein 3)
- rtkn (rhotekin)
